occipital bone
Mus musculus, Alliance of Genome Resources curated wild-type expression

Identifier: EMAPA:25112
Parent terms: is a head bone; part of vault of skull
Aspect: anatomical structure

Genes expressed here (4):
- Fancc (Fanconi anemia, complementation group C): (TS27, RNA in situ) PMID:8789444
- Ucma (upper zone of growth plate and cartilage matrix associated): (TS28, knock-in reporter) PMID:22155508
- Matn4 (matrilin 4): (TS27, immunohistochemistry) PMID:11279097
- Clec3a (C-type lectin domain family 3, member a): (TS27, immunohistochemistry) PMID:29146595
